VCaP_cell
Homo sapiens, Enrichr library Jensen TISSUES

Set type: genes or proteins expressed in a tissue or cell type
Resource: http://tissues.jensenlab.org/

Genes (15):
- HSPBAP1 (HSPB1 associated protein 1)
- KCNH8 (potassium voltage-gated channel subfamily H member 8)
- ABHD2 (abhydrolase domain containing 2, acylglycerol lipase)
- AR (androgen receptor)
- GLYATL2 (glycine-N-acyltransferase like 2)
- HSA-MIR-1225-5P
- AGR3 (anterior gradient 3, protein disulphide isomerase family member)
- HSA-MIR-150-3P
- NAIF1 (nuclear apoptosis inducing factor 1)
- ARV1 (ARV1 fatty acid homeostasis modulator)
- MAST4 (microtubule associated serine/threonine kinase family member 4)
- TMEM45B (transmembrane protein 45B)
- NDUFAF2 (NADH:ubiquinone oxidoreductase complex assembly factor 2)
- SFMBT2 (Scm like with four mbt domains 2)
- TMBIM1 (transmembrane BAX inhibitor motif containing 1)
